Organism: Homo sapiens
Source: miEAA, miRWalk GO mature

microRNAs (12):
hsa-miR-328-3p, hsa-miR-125b-5p, hsa-miR-652-3p, hsa-miR-155-5p, hsa-miR-1260b, hsa-miR-24-3p, hsa-miR-16-5p, hsa-miR-124-3p, hsa-miR-92a-3p, hsa-miR-671-5p, hsa-miR-26b-5p, hsa-miR-122-5p

microRNA set: GO0032006 regulation of tor signaling cascade
